lactation
Homo sapiens, Harmonizome dataset GO Biological Process Annotations 2023

The secretion of milk by the mammary gland. (Gene Ontology, GO_0007595)

Link: http://amigo.geneontology.org/amigo/term/GO_0007595
Set type: biological process
Association: gene-biological process associations from curated gene annotations
Measurement: association by literature curation

Genes (9):
APLN CSN2 CSN3 ERBB4 FOXB1 GPAT4 OXTR VEGFA ZBTB7B
